# processive

Organism: Homo sapiens
Source: Harmonizome dataset GeneRIF Biological Term Annotations
Set type: biological term
Association: gene-biological term associations from literature-supported statements describing functions of genes
Measurement: association by literature curation

Genes (27):
- CDK9 (cyclin dependent kinase 9)
- SRPK1 (SRSF protein kinase 1)
- POLD3 (DNA polymerase delta 3, accessory subunit)
- OGG1 (8-oxoguanine DNA glycosylase)
- SKA1 (spindle and kinetochore associated complex subunit 1)
- TTN (titin)
- UNG (uracil DNA glycosylase)
- AMFR (autocrine motility factor receptor)
- BRCA1 (BRCA1 DNA repair associated)
- CDC45 (cell division cycle 45)
- DNMT3A (DNA methyltransferase 3 alpha)
- MYO6 (myosin VI)
- CHIT1 (chitinase 1)
- FPGS (folylpolyglutamate synthase)
- APEX1 (apurinic/apyrimidinic endodeoxyribonuclease 1)
- POLL (DNA polymerase lambda)
- CTDSP1 (CTD small phosphatase 1)
- NSF (N-ethylmaleimide sensitive factor, vesicle fusing ATPase)
- TOP1 (DNA topoisomerase I)
- KIF11 (kinesin family member 11)
- RPA1 (replication protein A1)
- MYO9B (myosin IXB)
- DNMT3L (DNA methyltransferase 3 like)
- CENPE (centromere protein E)
- APOBEC3G (apolipoprotein B mRNA editing enzyme catalytic subunit 3G)
- TLR7 (toll like receptor 7)
- NCOA3 (nuclear receptor coactivator 3)
